MRGPRG-AS1 (Homo sapiens): relations recorded in curated interaction databases

MRGPRG-AS1 interacts with EGFR (BioGRID) [PMID 28065597].